Gene set: DNA-templated transcription, termination (GO:0006353)
Species: Danio rerio
Database: FishEnrichr library GO Biological Process 2018
Set type: genes annotated to a Gene Ontology biological process

Genes (10):
- cpsf3 (cleavage and polyadenylation specific factor 3)
- dmtf1 (cyclin D binding myb like transcription factor 1)
- med18 (mediator of RNA polymerase II transcription, subunit 18 homolog (yeast))
- mterf1 (mitochondrial transcription termination factor 1)
- mterf2 (mitochondrial transcription termination factor 2)
- pcf11 (PCF11 cleavage and polyadenylation factor subunit)
- polr1h (RNA polymerase I subunit H)
- polr3k (polymerase (RNA) III (DNA directed) polypeptide K)
- setx (senataxin)
- ssu72 (SSU72 homolog, RNA polymerase II CTD phosphatase)
